Factor: tup (tailup)
Species: Drosophila melanogaster
Database: GTRD 18.06
Method: at least one ChIP-seq meta-cluster of the factor in the promoter, -1000 to +100 bp from the transcription start site

Bound genes (5):
- CG13921 (uncharacterized protein)
- CG5611 (uncharacterized protein)
- Ent2 (Equilibrative nucleoside transporter 2)
- Mtl (Mig-2-like)
- Trmt6 (tRNA methyltransferase 6 non-catalytic subunit)
